Organism: Homo sapiens
Source: Comparative Toxicogenomics Database

Marker or mechanism genes (19):
- KCNC4 (potassium voltage-gated channel subfamily C member 4): PMID 20971086
- SLIT2 (slit guidance ligand 2): PMID 20153733
- SLC12A5 (solute carrier family 12 member 5): PMID 19674083
- TEK (TEK receptor tyrosine kinase): PMID 17533168
- GRM2 (glutamate metabotropic receptor 2): PMID 18804094
- BDKRB1 (bradykinin receptor B1): PMID 15196965
- GRM3 (glutamate metabotropic receptor 3): PMID 18804094
- P2RX7 (purinergic receptor P2X 7): PMID 12121326, 19084381
- KDR (kinase insert domain receptor): PMID 17533168
- GRM1 (glutamate metabotropic receptor 1): PMID 15694259
- GRM5 (glutamate metabotropic receptor 5): PMID 15694259
- TRPV1 (transient receptor potential cation channel subfamily V member 1): PMID 20144892
- MT-CO3 (mitochondrially encoded cytochrome c oxidase III): PMID 17092649
- VEGFA (vascular endothelial growth factor A): PMID 17533168
- SLC1A1 (solute carrier family 1 member 1): PMID 11906504
- SLC12A2 (solute carrier family 12 member 2): PMID 19674083
- P2RX4 (purinergic receptor P2X 4): PMID 19084381
- GRM4 (glutamate metabotropic receptor 4): PMID 15694259
- VDR (vitamin D receptor): PMID 18534255

Therapeutic target genes (4):
- BDKRB2 (bradykinin receptor B2): PMID 15196965
- CNR1 (cannabinoid receptor 1): PMID 20498848
- NPY (neuropeptide Y): PMID 15716408
- NPY2R (neuropeptide Y receptor Y2): PMID 15716408

Disease: Epilepsy, Temporal Lobe
Identifier: MESH:D004833
